CD8+ T cell, Lymphoid tissue, Paediatric cancer
Homo sapiens, CellMarker 2.0

Cell Ontology: CL:0000625
Papers: Phase II and biomarker study of programmed cell death protein 7 inhibitor nivolumab and metronomic cyclophosphamide in paediatric relapsed/refractory solid tumours: Arm G of AcSé-ESMART, a trial of the European Innovative Therapies for Children With Cancer Consortium. European journal of cancer (Oxford, England : 1990) 2021 (PMID 33892407)
Tissue: Lymphoid tissue
Condition: Paediatric cancer

Marker genes (6):
- CD69 (CD69 molecule): experiment (PMID 33892407)
- LAG3 (lymphocyte activating 3): experiment (PMID 33892407)
- TNFRSF4 (TNF receptor superfamily member 4): reported as OX40; experiment (PMID 33892407)
- B3GAT1 (beta-1,3-glucuronyltransferase 1): reported as CD57; experiment (PMID 33892407)
- CD160 (CD160 molecule): experiment (PMID 33892407)
- CD5 (CD5 molecule): experiment (PMID 33892407)
